Organism: Homo sapiens
Source: Harmonizome dataset GO Biological Process Annotations 2015
Set type: biological process

Genes (10):
- HSPD1 (heat shock protein family D (Hsp60) member 1)
- IL13 (interleukin 13)
- IL33 (interleukin 33)
- IL33R (interleukin 33 receptor)
- IL4R (interleukin 4 receptor)
- LBP (lipopolysaccharide binding protein)
- SPACA3 (sperm acrosome associated 3)
- THBS1 (thrombospondin 1)
- TNIP2 (TNFAIP3 interacting protein 2)
- WNT5A (Wnt family member 5A)

Gene set: positive regulation of macrophage activation
Any process that stimulates, induces or increases the rate of macrophage activation. (Gene Ontology, GO_0043032)
Link: http://amigo.geneontology.org/amigo/term/GO:0043032
